Pathway: BIOCARTA_PGC1A_PATHWAY
Species: Rattus norvegicus
Database: MSigDB C2, Enrichment Map gene sets
Note: members projected from human orthologs

Genes (11):
- Slc2a4 (solute carrier family 2 member 4)
- Camk4 (calcium/calmodulin-dependent protein kinase IV)
- Ywhah (tyrosine 3-monooxygenase/tryptophan 5-monooxygenase activation protein, eta)
- Camk1 (calcium/calmodulin-dependent protein kinase I)
- Ppp3ca (protein phosphatase 3 catalytic subunit alpha)
- Ppp3cc (protein phosphatase 3 catalytic subunit gamma)
- Camk1g (calcium/calmodulin-dependent protein kinase IG)
- Ppara (peroxisome proliferator activated receptor alpha)
- Esrra (estrogen related receptor, alpha)
- Ppargc1a (PPARG coactivator 1 alpha)
- Ppp3cb (protein phosphatase 3 catalytic subunit beta)
